iModulon: pts ALE iModulon
Species: Escherichia coli K-12 MG1655
Database: iModulonDB, dataset precise815
Category: Unknown
Method: independent component analysis of an RNA expression compendium
Expression variance explained: 0.18%

Member genes:
- yaaX (b0005): DUF2502 domain-containing protein YaaX [Function unknown]
- fkpB (b0028): peptidyl-prolyl cis-trans isomerase FkpB [Post-translational modification, protein turnover,and chaperones]
- yagE (b0268): CP4-6 prophage; putative 2-keto-3-deoxygluconate aldolase [Amino acid transport and metabolism]
- yajI (b0412): putative lipoprotein YajI [Cell wall/membrane/envelope biogenesis]
- ybaY (b0453): PF09619 family lipoprotein YbaY [Function unknown]
- ldtB (b0819): L,D-transpeptidase YbiS [Cell wall/membrane/envelope biogenesis]
- ybjP (b0865): DUF3828 domain-containing lipoprotein YbjP [Cell wall/membrane/envelope biogenesis]
- lolA (b0891): outer membrane lipoprotein carrier protein [Cell wall/membrane/envelope biogenesis]
- opgC (b1047): protein required for succinyl modification of osmoregulated periplasmic glucans [Lipid transport and metabolism]
- yceB (b1063): putative lipid-binding lipoprotein YceB [Function unknown]
- ycfT (b1115): inner membrane protein YcfT [Function unknown]
- yciK (b1271): putative oxidoreductase [Lipid transport and metabolism]
- ymiA (b4522): uncharacterized protein YmiA
- yciX (b4523): uncharacterized protein YciX
- ydcF (b1414): DUF218 domain-containing protein YdcF [Function unknown]
- bdm (b1481): biofilm-dependent modulation protein [Function unknown]
- chbR (b1735): DNA-binding transcriptional dual regulator ChbR [Transcription]
- ynjI (b1762): DUF1266 domain-containing protein YnjI [Function unknown]
- yobH (b4536): protein YobH [Function unknown]
- yodB (b1974): putative cytochrome [Energy production and conversion]
- wzzB (b2027): regulator of length of O-antigen component of lipopolysaccharide chains [Cell wall/membrane/envelope biogenesis]
- yegS (b2086): lipid kinase [Nucleotide transport and metabolism]
- dedA (b2317): DedA family protein DedA [Function unknown]
- epmC (b2326): EF-P-Lys34 hydroxylase [Function unknown]
- ptsH (b2415): phosphocarrier protein HPr [Carbohydrate transport and metabolism]
- ptsI (b2416): PTS enzyme I [Carbohydrate transport and metabolism]
- crr (b2417): Enzyme IIA(Glc) [Carbohydrate transport and metabolism]
- iap (b2753): alkaline phosphatase isozyme conversion protein [Function unknown]
- ygfI (b2921): putative LysR-type DNA-binding transcriptional regulator YgfI [Transcription]
- yggE (b2922): uncharacterized protein YggE [Function unknown]
- yqhD (b3011): NADPH-dependent aldehyde reductase YqhD [Energy production and conversion]
- yqhG (b3013): DUF3828 domain-containing protein YqhG [Function unknown]
- mlaB (b3191): intermembrane phospholipid transport system protein MlaB [Function unknown]
- mlaC (b3192): intermembrane phospholipid transport system - periplasmic binding protein [Secondary metabolites biosynthesis, transport, and catabolism]
- degQ (b3234): periplasmic serine endoprotease [Cell wall/membrane/envelope biogenesis]
- yiaG (b3555): putative DNA-binding transcriptional regulator YiaG [Transcription]
- ilvC (b3774): ketol-acid reductoisomerase (NADP(+)) [Amino acid transport and metabolism]
- pldA (b3821): outer membrane phospholipase A [Cell wall/membrane/envelope biogenesis]
- yjdP (b4487): protein YjdP
- treR (b4241): DNA-binding transcriptional repressor TreR [Transcription]
- iraD (b4326): anti-adaptor protein IraD, inhibitor of sigma(S) proteolysis [Function unknown]
